CELL PROJECTION MEMBRANE
Homo sapiens, Enrichr library COMPARTMENTS Curated 2025

Set type: proteins located in a subcellular compartment
Resource: https://compartments.jensenlab.org/Search

Genes (219):
ABCA7, ABCG2, ACE2, ADCY8, AKAP5, AKT2, AMN, ANTXR1, APPL2, AQP8, ARF4, ARF6, ARHGEF2, ARL13A, ARL13B, ARL6, ATP1B2, ATP2B4, ATP6V0A4, B4GALT1, BBIP1, BBS1, BBS2, BBS4, BBS5,
BBS7, BBS9, BMX, C2CD5, CA4, CASK, CD36, CD44, CDHR2, CDHR5, CLASP2, CNGA2, CNGA4, CNGB1, CNTNAP2, CUBN, CYBRD1, DAGLA, DHRS3, DLC1, DMD, DMTN, DRD1, DRD2, DRD5,
EEF1A1, EFCAB7, EGFR, EHD1, EHD3, EPS8, EPS8L1, EPS8L2, EPS8L3, EVC, EVC2, FAM107A, FBXL15, FERMT1, FSCN1, FSCN3, GABRA1, GABRA2, GABRA3, GABRA4, GABRA5, GABRA6, GABRE, GABRG1, GABRG2,
GABRG3, GAP43, GLMN, GNA12, GNA13, GNAT1, GNAT2, GPER1, GPR157, GPR161, GPR88, GRIA1, HHIP, HIP1R, IFIT5, INPP5K, INSR, ITGA3, ITGAV, ITGB1, ITGB3, ITLN1, JCAD, KANK1, KCNB1,
KCNC1, KCNC2, KCNC3, KCNC4, KCNN4, LAMP5, LIMA1, LRP2, MACF1, MAPT, MINDY4, MOSMO, MPP2, MTSS2, MYO1D, NAPEPLD, NF2, NHERF1, NME1, PACSIN1, PALM, PDE6A, PDE6B, PDE6G, PDE6H,
PDPN, PDZK1, PEX19, PIP5K1A, PKD1, PKD1L1, PLA2G4F, PLB1, PLCG1, PLCG2, PLEK, PLEK2, PLEKHA1, PLEKHO1, PODXL, PPP1R9B, PRCD, PROC, PROM1, PSD2, PSD3, PSD4, PTCH1, RAB35, RHOD,
RIGI, RNASE1, ROBO2, RPS3, S100P, SCIMP, SCNN1A, SEPTIN2, SGCE, SH3BGRL3, SH3YL1, SHANK2, SHANK3, SHISA6, SHISA7, SHISA8, SHISA9, SLC11A2, SLC12A2, SLC17A3, SLC17A4, SLC20A2, SLC22A12, SLC22A5, SLC25A23,
SLC26A4, SLC26A6, SLC28A1, SLC28A2, SLC28A3, SLC34A1, SLC34A2, SLC34A3, SLC38A4, SLC39A6, SLC3A1, SLC5A1, SLC6A19, SLC6A6, SLC75A1, SLC7A5, SLC7A8, SLC7A9, SLC9A3, SMOX, SNAP29, SNTG1, SPATA13, SPTBN1, SSTR3,
STX4, SYNE2, SYTL1, TBC1D10C, TCTN2, TCTN3, THY1, TIRAP, TMEM17, TMEM231, TMEM67, TPM1, TRPV4, TTC8, UNC5A, USH2A, UTRN, VASP, WWC1
